Organism: Homo sapiens
Source: ChEA3 tissue library, muscle
Content: genes co-expressed with the factor in samples of this tissue

Co-expressed genes (300):
CTD-2245F17.3, TMEM168, TEFM, ZFP30, RPS3P7, RYKP1, ZNF566, ZNF487, BPIFB1, ZSCAN5A, ZNF439, CLHC1, ANKRD36B, TRIM13, SEC22A, NEK1, ZNF677, UBTFL11, GSTA9P, RP11-567M21.3, CCDC142, GEMIN2, TTPA, GFRAL, SYCP3,
ZDHHC21, RP11-744K17.8, ZNG1A, SPATA7, SMIM21, TVP23C, AP4S1, F9, C9, FDXACB1, ARHGAP19-SLIT1, AC007906.1, CD80, RP11-705C15.2, CTD-2213F21.1, IFT88, AC010522.1, P2RY13, SLC9B1, KCNJ1, RPP30, CNOT2, KLHL35, ZNF320, FGFR1OP2,
P2RY12, ZNF559, TMCC1P1, PCMTD1P7, DNAJB5P1, EXOC5P1, MARK3P3, CTD-2349B8.1, RP1-261G23.4, RP5-1132H15.3, AC006427.2, RP11-589N15.1, GYPA, PANO1, BET1, ZSCAN23, RP11-342F17.2, RETN, RP11-347H15.2, C16orf54, CR1L, LONRF2P2, SENP7, OR7E148P, TRGV10,
MFSD8, ZNF544, MSGN1, GYPB, PPP4R3B, CYP2C8, RP11-511I11.1, CEP83, METTL6, HBZ, CATIP, H2BP2, VN2R19P, PIBF1, RP11-259P6.3, ZNF669, ZNF766, RRN3P1, ANKRD36C, PRSS57, ZNF420, FRMD7, ADGRE3, RBM14-RBM4, RP5-874C20.8,
EIF4E, SCGN, KIAA1586, RP11-174O3.3, METTL14, SEPSECS, RP11-1K3.1, EFHB, THAP12P7, MRPL42, RPS3AP12, NEMP2, TRNT1, RPL7P6, KATNBL1, ST8SIA1, RP11-318A15.7, SCLT1, ZNF525, TEX56P, GDAP2, GUSBP3, KRABD5, MTCO1P11, FRMPD2B,
DNAL1, XXBAC-BPG248L24.12, B9D1, SDR16C5, RP11-490K7.4, DAAM1, ZNF790, CAPSL, ZNF546, PTBP2, LRRC36, CETN3, SEPTIN7P3, C8orf44-SGK3, FUT2BP, AL358852.1, ZMYM6, SCNN1G, ZNF626, ANKRD36, BBIP1, PMS1, TYW5, CCDC90B, C2CD4B,
CENPC, PMS2P2, TRIM73, ARHGAP11B, RFESD, AP3B2, ZNF284, RP11-475E11.9, CRPPA, ZNF226, CYP20A1, AD000671.6, PLEKHA3, RPS6KA6, ZNF43, ZNF268, TAT, IFT81, RP11-74C1.2, C5AR2, ZNG1E, DCUN1D1, ZFYVE16, SMIM11B, H4C9,
ZNF418, BMPR1A, HPCA, ANKRD44, RP11-301M17.1, ZNF529, RP1-169K13.3, STXBP3, ANKRD13C, ARHGEF33, SCFD1, ZNF638, TRPM7, HACE1, EML6, ANKUB1, INIP, CHST8, ZNF81, DNAI7, APPBP2, FER, THAP5, PLEKHA1, ARID4B,
PGAM1P5, TUBD1, ZNF35, EFCAB13, SPAG16, SFTPA1, OR7E13P, ZSCAN16, TRMT10A, CC2D2A, FOXD4L1, ZNF227, SRGAP3, ZNF345, SLC38A6, LRRC37A3, RP11-124L9.1, BRWD1, TIMM10B, ZNF254, RAD51B, ZNF763, SWT1, TBC1D23, KRABD4,
ZNF223, UBE3D, CEP57L1, CYP2D7, PRIMPOL, ZBTB37, TMEM161B, DUSP19, ZFP14, ZNF10, ZNF449, USP8, SUZ12P1, RP5-875O13.7, AKNAD1, WRN, RP11-1305N21.3, ZNF880, ZNF527, GSTCD, CEP162, VPS8, RELCH, SRSF10, C19orf81,
ADH7, MINDY3, MITD1, CTD-3006G17.2, FAM151B, ZNF528, MAP3K13, STX7, LYRM4, HOXA10-HOXA9, UBE2W, AC003002.4, ZDHHC17, AGMO, SLC16A14, YIPF6, AK9, TBL1XR1, S100A12, ZFP82, CCDC66, ZNF667, ZNF277, WDR5B, MTERF2,
LRRIQ3, RP11-229P13.2, ZNF568, ALG14, CD6, SENP6, ERCC6L2, CCL28, MPLKIP, ACP7, DEMA1, CCDC134, PAN3, RP11-22B10.3, ZNF235, ZNF83, AC018755.18, TRDMT1, PATL2, CCDC83, ADGRF3, GPATCH2, JHY, MFN1, ACTR3C

Transcription factor: ZNF781 (zinc finger protein 781 (pseudogene))
